alveolar macrophage MT-positive, lung
Homo sapiens, Human Reference Atlas ASCT+B tables

Located in: immune system of respiratory tract
Organ: lung

Gene markers (11):
CD163 CD53 CORO1A CYP27A1 FABP4 MARCO MRC1 MT1E PPARG PTPRC SIGLEC1

Protein markers (2):
PTPRC, CD68
